Gene set: HS_30min_LPS vs ctrl_RAW264.7_macrophage (Mouse) [20222745]
Species: Mus musculus (genes given as human orthologs)
Database: Harmonizome dataset SILAC Phosphoproteomics Signatures of Differentially Phosphorylated Proteins for Drugs
Study: PMID:20222745
Set type: drug perturbation
Association: protein-drug associations by differential phosphorylation of protein following treatment of cells with drug
Measurement: protein phosphorylation by SILAC

Increased phosphorylation (97):
AAK1, ABCF1, ABL2, ACLY, ALS2, APOBEC1, ARFGEF1, ARHGAP10, ATXN2L, AZI2, BMP2K, BTK, C2CD5, CAMK2G, CCNT1, CCNT2, CDK13, CDK16, CDK17, CDK18, CDK5, CETN2, CLDN11, COG3, DENND1A,
EDC4, ELL2, EPS15L1, FER, FES, FGR, GAK, GBF1, GEMIN4, GEMIN7, GSK3A, GYS1, IKBKE, LARP1, LPXN, LRRK2, MAP2K5, MAP3K1, MAP3K2, MAP3K20, MAP3K3, MAP4K1, MARK2, MARK3, MAVS,
MELK, MID1IP1, MIEF1, MON2, MOV10, NEK1, NEK9, NUP93, PAK4, PDXDC1, PHKB, PIK3C2A, PIP5K1B, PKN1, PML, PRKACA, PRKAG2, PRKCE, PRKCH, PRKD2, PRKD3, PTK2B, RAB6A, RASSF2, RIPK2,
RPS6KA1, RPS6KA4, RPS6KA5, RPTOR, SACK1G, SIK2, SLC16A1, SNAPIN, SRP72, SSR3, TANK, TBK1, TEC, TMEM115, TNIP2, TNS3, TRAM1, TRRAP, TTK, TXLNA, VPS50, XPO4

Decreased phosphorylation (13):
CSF1R, MED13L, PARVB, CAMK2D, VPS51, PRKACB, AP2M1, CILK1, TMEM94, NUAK2, ULK3, NUDT5, NEK2
